Organism: Aspergillus nidulans FGSC A4
Source: Gene Ontology annotations
Aspect: cellular component
Evidence codes: IBA biological aspect of ancestor; IEA electronic annotation

Genes annotated directly (1):
- ANIA_03652: part of, IBA

Genes annotated directly: part of, IBA; IEA (6):
- ANIA_02437 (Rpp14/Pop5 family protein)
- ANIA_04631
- ANIA_06088 (uncharacterized protein)
- ANIA_06495 (uncharacterized protein)
- ANIA_00189 (RNase P/RNase MRP complex subunit)
- ANIA_02252 (uncharacterized protein)

GO term: ribonuclease MRP complex
A ribonucleoprotein complex that contains an RNA molecule of the snoRNA family, and cleaves the rRNA precursor as part of rRNA transcript processing. It also has other roles: In S. cerevisiae it is involved in cell cycle-regulated degradation of daughter cell-specific mRNAs, while in mammalian cells it also enters the mitochondria and processes RNAs to create RNA primers for DNA replication.
Identifier: GO:0000172
Synonyms: ribonuclease mitochondrial RNA processing complex; RNase MRP complex
Parent terms: is a sno(s)RNA-containing ribonucleoprotein complex; is a endoribonuclease complex
